# protein autoprocessing

Organism: Homo sapiens
Source: Harmonizome dataset GO Biological Process Annotations 2025
Set type: biological process
Association: gene-biological process associations from curated gene annotations
Measurement: association by literature curation

Processing which a protein carries out itself. This involves actions such as the autolytic removal of residues to generate the mature form of the protein. (Gene Ontology, GO_0016540)

Genes (18):
CASP6 HJV FXN PCSK9 HTRA2 MYRFL AFG3L2 KLK6 TMPRSS2 SPRTN MYRF FAM111A OMA1 CASP1 F12 CASP4 PIDD1 CTSL

Link: http://amigo.geneontology.org/amigo/term/GO:0016540
